Set: IL18R1
Species: Homo sapiens
Database: Harmonizome dataset Pathway Commons Protein-Protein Interactions
Description: interleukin 18 receptor 1. The protein encoded by this gene is a cytokine receptor that belongs to the interleukin 1 receptor family. This receptor specifically binds interleukin 18 (IL18), and is essential for IL18 mediated signal transduction. IFN-alpha and IL12 are reported to induce the expression of this receptor in NK and T cells. This gene along with four other members of the interleukin 1 receptor family, including IL1R2, IL1R1, ILRL2 (IL-1Rrp2), and IL1RL1 (T1/ST2), form a gene cluster on chromosome 2q. Alternatively spliced transcript variants encoding different isoforms have been found for this gene. [provided by RefSeq, Sep 2013] (NCBI Entrez Gene Database, 8809)
Link: http://www.ncbi.nlm.nih.gov/gene/8809
Set type: interacting protein
Association: protein-protein associations from low-throughput or high-throughput protein-protein interaction data
Measurement: association by data aggregation

Genes (9):
- MAPK9 (mitogen-activated protein kinase 9)
- NFKB1 (nuclear factor kappa B subunit 1)
- IL37 (interleukin 37)
- RELA (RELA proto-oncogene, NF-kB subunit)
- CD48 (CD48 molecule)
- STAT4 (signal transducer and activator of transcription 4)
- IL1RAP (interleukin 1 receptor accessory protein)
- MAPK8 (mitogen-activated protein kinase 8)
- IL18 (interleukin 18)
